Organism: Mus musculus (genes given as human orthologs)
Source: Harmonizome dataset MPO Gene-Phenotype Associations
Set type: phenotype
Association: gene-phenotype associations from phenotyping studies of knockout mice
Measurement: association by various assays depending on phenotype

Genes (96):
AADAT, AARS1, ABCA2, ABCD2, AFF1, AGA, ANK1, ANK2, ARSA, ATP2B2, ATP7A, BDNF, BLOC1S4, BLOC1S6, CACNA1A, CCR10, CERS1, CLP1, CLRN1, CNTNAP1, CTNNB1, CTSF, CYBA, DAB1, DLG4,
DSCAM, DST, EPM2A, ERCC6, ESPN, FAM20C, FGF14, GAS1, GMFB, GNAS, GRID2, GRIN2C, GRM1, HCN2, HMX2, HMX3, HSD17B2, HTRA2, HTT, IFITM1, IREB2, ITPR1, JAG1, KCNA1, KCNJ10,
KCNQ1, KIF14, KIF1A, LAMA4, LHFPL5, LRTOMT, LTN1, LYST, MAOA, MAPT, MYH10, MYO5A, MYO6, MYO7A, NAPA, NDUFS4, NEUROD4, NOS1, NOX3, NOXO1, NR4A3, OTOG, PAH, PCDH15, PEX2,
POU4F3, PSAP, RELN, ROBO3, RORA, SCN8A, SGCE, SLC12A2, SLC26A4, SOD2, SPG7, SPTBN2, SPTBN4, SRRM4, TMIE, TOR1A, TRPC3, USH1C, VANGL2, VIM, WASF1

Gene list: impaired balance
reduced ability of an animal to maintain equilibrium (Mammalian Phenotype Ontology, MP_0001525)
Link: http://www.informatics.jax.org/searches/Phat.cgi?id=MP:0001525
